dystonia
Mus musculus (genes given as human orthologs), Harmonizome dataset MPO Gene-Phenotype Associations

Link: http://www.informatics.jax.org/searches/Phat.cgi?id=MP:0005323
Set type: phenotype
Association: gene-phenotype associations from phenotyping studies of knockout mice
Measurement: association by various assays depending on phenotype

Genes (16):
- ATCAY (ATCAY kinesin light chain interacting caytaxin)
- ATP1A3 (ATPase Na+/K+ transporting subunit alpha 3)
- CACNA1A (calcium voltage-gated channel subunit alpha1 A)
- DST (dystonin)
- ERCC1 (ERCC excision repair 1, endonuclease non-catalytic subunit)
- HIPK2 (homeodomain interacting protein kinase 2)
- HTRA2 (HtrA serine peptidase 2)
- INPP4A (inositol polyphosphate-4-phosphatase type I A)
- PCDH15 (protocadherin related 15)
- PEX7 (peroxisomal biogenesis factor 7)
- PPARGC1A (PPARG coactivator 1 alpha)
- PTS (6-pyruvoyltetrahydropterin synthase)
- SCN8A (sodium voltage-gated channel alpha subunit 8)
- SOX2 (SRY-box transcription factor 2)
- TTPA (alpha tocopherol transfer protein)
- TWIST2 (twist family bHLH transcription factor 2)
